Organism: Homo sapiens
Source: Human Phenotype Ontology gene annotations

Genes with this phenotype in their diseases (1):
- SCN4A (sodium voltage-gated channel alpha subunit 4): Paramyotonia congenita of Von Eulenburg (ORPHA:684, frequent); paramyotonia congenita of Von Eulenburg (OMIM:168300)

Phenotype: Paradoxical myotonia
A type of myotonia that worsens with repeated muscle contractions.
Identifier: HP:0011809
Parent terms: is a Myotonia
